Organism: Homo sapiens
Source: BloodGen3 blood transcription modules
Method: co-expression across 16 blood transcriptome conditions

Genes (62):
- AKR7A2 (aldo-keto reductase family 7 member A2)
- ARHGAP17 (Rho GTPase activating protein 17)
- ARL2 (ARF like GTPase 2)
- ASPSCR1 (ASPSCR1 tether for SLC2A4, UBX domain containing)
- BCKDHA (branched chain keto acid dehydrogenase E1 subunit alpha)
- BRD9 (bromodomain containing 9)
- C19orf53 (chromosome 19 open reading frame 53)
- CCDC12 (coiled-coil domain containing 12)
- CHLSN (cholesin)
- CHMP4A (charged multivesicular body protein 4A)
- CNOT11 (CCR4-NOT transcription complex subunit 11)
- COA3 (cytochrome c oxidase assembly factor 3)
- CPSF4 (cleavage and polyadenylation specific factor 4)
- CXXC1 (CXXC finger protein 1)
- E4F1 (E4F transcription factor 1)
- EDC4 (enhancer of mRNA decapping 4)
- EMD (emerin)
- ETFB (electron transfer flavoprotein subunit beta)
- EXOSC1 (exosome component 1)
- EZR (ezrin)
- FAAP100 (FA core complex associated protein 100)
- FASTK (Fas activated serine/threonine kinase)
- GPS1 (G protein pathway suppressor 1)
- GTPBP6 (GTP binding protein 6)
- HARS1 (histidyl-tRNA synthetase 1)
- HCFC1 (host cell factor C1)
- IDH3B (isocitrate dehydrogenase (NAD(+)) 3 non-catalytic subunit beta)
- INF2 (inverted formin 2)
- LOC339123
- MCM7 (minichromosome maintenance complex component 7)
- MRPL22 (mitochondrial ribosomal protein L22)
- MRPL37 (mitochondrial ribosomal protein L37)
- NDUFA8 (NADH:ubiquinone oxidoreductase subunit A8)
- NENF (neudesin neurotrophic factor)
- NPRL2 (NPR2 like, GATOR1 complex subunit)
- NT5C (5', 3'-nucleotidase, cytosolic)
- NUDC (nuclear distribution C, dynein complex regulator)
- PEX16 (peroxisomal biogenesis factor 16)
- PLD3 (phospholipase D family member 3)
- PSMC5 (proteasome 26S subunit, ATPase 5)
- PUF60 (poly(U) binding splicing factor 60)
- QRICH1 (glutamine rich 1)
- RBM14 (RNA binding motif protein 14)
- RCC2 (regulator of chromosome condensation 2)
- REPIN1 (replication initiator 1)
- RPP21 (ribonuclease P subunit p21)
- RRP36 (ribosomal RNA processing 36)
- SF3A3 (splicing factor 3a subunit 3)
- SIVA1 (SIVA1 apoptosis inducing factor)
- SMARCA4 (SWI/SNF related BAF chromatin remodeling complex subunit ATPase 4)
- SNU13 (small nuclear ribonucleoprotein 13)
- SPNS1 (SPNS lysolipid transporter 1, lysophospholipid)
- SUSD3 (sushi domain containing 3)
- TJAP1 (tight junction associated protein 1)
- TMEM256 (transmembrane protein 256)
- TRAPPC2L (trafficking protein particle complex subunit 2L)
- TRPT1 (tRNA phosphotransferase 1)
- TXLNA (taxilin alpha)
- UBAC2 (UBA domain containing 2)
- VPS51 (VPS51 subunit of GARP complex)
- YARS1 (tyrosyl-tRNA synthetase 1)
- ZDHHC16 (zDHHC palmitoyltransferase 16)

Module: M12.4 Gene transcription
Module aggregate: A2
